Organism: Drosophila melanogaster
Source: FlyEnrichr library GO Biological Process GeneRIF
Set type: genes linked to the term through PubMed papers that mention both

Genes (13):
192347 mTor Tctp Ilp8 yki AGO2 Ntf-2r Rheb Pi3K92E Prosalpha4T1 Myc jumu Lgr3

Set: positive regulation of organ growth (GO:0046622)
